GO term: positive regulation of behavioral fear response
Species: Homo sapiens
Database: Gene Ontology annotations
Description: Any process that activates or increases the frequency, rate or extent of behavioral fear response.
Identifier: GO:2000987
Synonyms: positive regulation of behavioural fear response
Parent terms: is a positive regulation of defense response; is a positive regulation of behavior; is a positive regulation of fear response; is a regulation of behavioral fear response
Regulates: positively regulates behavioral fear response
Aspect: biological process
Evidence codes: IBA biological aspect of ancestor; IEA electronic annotation; ISS sequence or structural similarity

Genes annotated directly (7):
- DRD2 (dopamine receptor D2): involved in, IEA
- GRP (gastrin releasing peptide): involved in, ISS; IBA; IEA
- GRPR (gastrin releasing peptide receptor): involved in, ISS; IEA
- MEF2C (myocyte enhancer factor 2C): involved in, ISS
- NPAS2 (neuronal PAS domain protein 2): involved in, ISS
- PENK (proenkephalin): involved in, IEA
- UCN (urocortin): involved in, IEA
